Organism: Danio rerio
Source: FishEnrichr library Phenotype GeneRIF
Set type: genes linked to the term through PubMed papers that mention both

Genes (18):
- fgf8a (fibroblast growth factor 8a)
- myb (MYB proto-oncogene, transcription factor)
- irx3a (iroquois homeobox 3a)
- cyp26a1 (cytochrome P450 family 26 subfamily A member 1)
- tbx16 (T-box transcription factor 16)
- hand2 (heart and neural crest derivatives expressed 2)
- bmp2b (bone morphogenetic protein 2b)
- vegfc (vascular endothelial growth factor c)
- tbxta (T-box transcription factor Ta)
- pllp (plasmolipin)
- wnt8a (wingless-type MMTV integration site family, member 8a)
- clint1a (clathrin interactor 1a)
- tdgf1 (teratocarcinoma-derived growth factor 1)
- cdx4 (caudal type homeobox 4)
- osr1 (odd-skipped related transcription factor 1)
- etv4 (ETS variant transcription factor 4)
- etv5a (ETS variant transcription factor 5a)
- itga2b (integrin subunit alpha 2b)

Gene set: posterior kidney
